Organism: Homo sapiens
Source: ChEA3 tissue library, fibroblast
Content: genes co-expressed with the factor in samples of this tissue

Co-expressed genes (300):
WBP11P1, IL10RA, PGAM1P11, ICOS, SPRR2E, RP11-330M2.4, RPL23AP22, SLC29A4P1, AC115115.4, CBX1P5, CST8, AC110754.3, IGKV3OR22-2, RP11-558F24.2, DUTP4, SBK3, RP11-51E20.1, CENPUP2, OR4K5, GOLGA2P6, MEP1AP4, IRGC, RP5-964H19.2, AKR1C8, ABHD17AP6,
PGLYRP2, DMRTB1, EPO, KLF8P1, KYNUP3, FCGR3B, RPL6P21, BOD1L2, PAX2, HDC, SLC25A5P9, ZNF602P, HMGB1P20, PRR9, RP11-959F10.5, AF165138.7, MPO, SFTPC, RP11-527L4.9, LMX1A, ZNF705D, TECTB, AC140725.8, RP11-90H3.2, RTEL1P1,
FOXP3, LCE1B, AC006987.6, RP11-69H7.2, VWA5B2, RPL37AP1, LILRA4, FAM197Y9, RP1-131F15.2, RPL29P2, RP11-700P18.2, RP11-172F4.2, ADAM20P1, RP11-552F3.12, BCRP5, RBMY2FP, CHTOP, GPT, RFXAP, RP11-5A19.5, DLX3, GBP4, AC092638.2, TMEM238, CKS1BP3,
RPS6P21, GFRA3, ENTPD8, RP11-124L9.2, ROS1, KLHDC7B, RP11-638L3.4, GBP1, GPATCH4, SPINK13, CACNG3, ACTG1P16, TNFSF10, TMEM156, MTND5P28, AC013470.8, RP11-766F14.2, RP11-425L10.1, KLF15, RPL5P29, RPS19P3, PRR29, HMGB1P5, SHISA6, GOLGA8S,
CIAO3, UBOX5, NUTM2G, MNX1, RP1, FBXO40, AC104306.1, RP11-65E22.2, TOMM40, EGR3, MAS1, SRRM3, GJA1P1, PPIAP29, GSTM5, SUSD1, CHRNA4, PTMA, FAM181B, CRB1, NPM2, HSP90AB2P, TTF2, ERLIN2, AICDA,
ANKRD20A7P, CYP4A11, OR7E148P, IPO8P1, MAFA, CTB-47B11.1, IRF4, TTLL9, IDO1, RPL7P11, XIRP2, GPS2, CXXC4, UCN3, MX2, ZNF44, RP3-343K2.4, GAD2, NRBF2P4, SH2B2, PSD4, XIRP1, NCLN, WDR97, SSX5,
RP11-329N22.2, SERPINE3, NDE1P2, HSFY1, IFIH1, BAIAP3, RP5-928E24.4, HCAR3, RPL5P22, SLC12A5, C17orf107, CLCN2, PROM2, LAMB4, CDK4P1, IFIT1, CDHR2, FAM135B, NR4A3, ENPP3, GAN, SNX31, NFATC3, GDF7, EPSTI1,
DFFB, PPP2R2C, CFHR3, PPIAP19, TMEM236, USH1C, CASP14, RBP7, HOXA3, TSPAN32, KLRK1, HMGN1P10, LMOD2, RPL5P5, RP11-643G16.4, CARMIL3, EEF1DP5, LRRC63, ZSWIM5, IFNL3P1, EMCN, NTNG2, ATF3, HMGN2P46, ADPRHL1,
GSG1L, CSRNP1, ACKR2, RP11-350E12.5, PTPRE, HMGB1P11, SLAMF8, STUM, STAR, B4GALT2, TREM1, MORN3, CTC-559E9.6, OR8B5P, FAM86JP, TBR1, LRTM2, IFIT3, C10orf95, AC002429.5, UBD, GUCY1A1, HS3ST4, BATF2, KCNK10,
AC004019.10, TMT1A, RAB13, CR1L, ADCYAP1R1, CYP3A4, HDAC1P2, LDLRAD4, RBBP8P1, CSPG5, NANOGP5, HES4, OR2I1, TMEM163, RIPPLY3, TAP1, HERC5, TUBB4BP1, ARK2C, RSL24D1P5, RP11-361F15.5, SMARCE1P7, HS3ST3B1, CTU1, ISG20,
CLDN3, ASGR1, CYSLTR2, TG, PPP2R2DP1, RP11-2P2.1, KRTAP4-16, JAKMIP2, UBR7, BST2, ZNF688, LAP3, SLC38A3, RP11-751L19.1, GBP5, IFT22, RASD1, PIK3CD, HLA-F, SETDB2, RP3-354N19.3, N4BP1, FAM110D, SOCS1, CTSLP2,
GATAD2B, GSPT1, RP11-1113L8.7, WSCD2, PLXDC1, RPS4XP14, SNRPCP4, CTD-3214H19.4, TBC1D3I, FOXI2, CHMP4C, TAP2, TGFB3, APOA2, HAUS2, RIGI, KNG1, SECTM1, IFIT2, GBP6, CORIN, KRT8P6, LAPTM4BP1, C2, IRF8

Transcription factor: BATF3 (basic leucine zipper ATF-like transcription factor 3)
